GO term: amino acid kinase activity
Species: Rattus norvegicus
Database: Gene Ontology annotations
Description: Catalysis of the transfer of a phosphate group, usually from ATP, to an amino acid substrate.
Identifier: GO:0019202
Parent terms: is a kinase activity
Child terms with annotated genes: glutamate 5-kinase activity (1); hydroxylysine kinase activity (1)
Aspect: molecular function
Evidence codes: IBA biological aspect of ancestor

Genes annotated directly (1):
- Hykk (hydroxylysine kinase): enables, IBA

Further genes annotated to more specific terms (1):
Aldh18a1
